spermatogenic failure 102
Rattus norvegicus, Rat Genome Database disease ontology annotations

A spermatogenic failure characterized by male infertility due to oligoasthenoteratozoospermia with sperm in reduced concentration that are immotile due to multiple morphologic abnormalities of the flagella, including absent, short, coiled, and irregular-caliber flagella that has material basis in homozygous mutation in the CFAP206 gene on chromosome 6q15.

Identifier: DOID:0070731
Synonyms: SPGF102
Parent terms: is a autosomal recessive disease; is a spermatogenic failure
Evidence codes: ISO sequence orthology

Genes annotated directly (1):
- Cfap206 (cilia and flagella associated protein 206): ISO from ClinVar; ISO from OMIM
